Organism: Homo sapiens
Source: GTRD 20.06 (part 5 of 6)
Method: at least one ChIP-seq meta-cluster of the factor in the promoter, -1000 to +100 bp from the transcription start site

Bound genes, continued:
MTCO2P4, MTCO3P12, MTCO3P2, MTCO3P41, MTCO3P44, MTCO3P5, MTCP1, MTCYBP11, MTCYBP40, MTDH, MTERF1, MTERF2, MTERF3, MTERF4, MTF2, MTFP1, MTFR1, MTFR1L, MTFR2, MTG1, MTG2, MTHFD1, MTHFD1L, MTHFD2, MTHFD2L,
MTHFR, MTHFS, MTHFSD, MTIF2, MTIF3, MTLN, MTMR10, MTMR11, MTMR14, MTMR2, MTMR4, MTMR6, MTMR7, MTMR8, MTMR9, MTMR9-AS1, MTMR9LP, MTND1P15, MTND1P19, MTND2P11, MTND2P25, MTND2P26, MTND2P32, MTND2P33, MTND3P13,
MTND3P17, MTND3P5, MTND4LP17, MTND4LP21, MTND4LP24, MTND4P10, MTND4P16, MTND4P29, MTND6P4, MTNR1A, MTO1, MTOR, MTR, MTRES1, MTREX, MTRF1, MTRF1L, MTRFR, MTRR, MTSS1, MTTP, MTURN, MTUS1, MTUS1-DT, MTUS2,
MTX1, MUC1, MUC12-AS1, MUC13, MUC15, MUC19, MUC20, MUC5B, MUC6, MUC7, MUCL3, MUL1, MUS81, MUSK, MUSTN1, MUTYH, MVB12A, MVD, MVK, MVP, MX1, MXD1, MXD4, MXI1, MYADM,
MYB, MYBL1, MYBL2, MYBPC1, MYBPHL, MYC, MYCBP, MYCBP2, MYCBP2-AS1, MYCBPAP, MYCL, MYCN, MYCT1, MYDGF, MYEF2, MYEOV, MYG1, MYH10, MYH14, MYH15, MYH7B, MYH9, MYHAS, MYL10, MYL11,
MYL12-AS1, MYL12A, MYL12B, MYL4, MYL5, MYL6B, MYL6B-AS1, MYL7, MYLIP, MYLK, MYLK3, MYNN, MYO10, MYO15A, MYO15B, MYO16, MYO18A, MYO18B, MYO19, MYO1A, MYO1B, MYO1B-AS1, MYO1C, MYO1D, MYO3A,
MYO3B, MYO3B-AS1, MYO5B, MYO5C, MYO6, MYO7A, MYO7B, MYO9A, MYOCD, MYOF, MYOM1, MYOM2, MYORG, MYOT, MYOZ3, MYRF, MYRFL, MYSM1, MYZAP, MZT1, MZT2A, MZT2B, N4BP1, N4BP2, N4BP2L1,
N4BP2L2, N4BP3, NAA15, NAA16, NAA20, NAA25, NAA30, NAA35, NAA38, NAA50, NAA60, NAA80, NAAA, NAALAD2, NAALADL1, NAALADL2, NAB1, NABP1, NABP2, NACA, NACA4P, NACC1, NACC2, NADK, NADK2,
NADSYN1, NAE1, NAF1, NAGA, NAGK, NAGLU, NAGPA, NAGPA-AS1, NAIF1, NALCN-AS1, NALT1, NAMPT, NAMPT-AS1, NANOS1, NANOS3, NANP, NAP1L1, NAP1L4, NAPA, NAPB, NAPEPLD, NAPG, NAPRT, NARF, NARF-AS2,
NARS1, NARS2, NARS2-AS1, NASP, NAT1, NAT10, NAT9, NAV1, NAV2, NAV2-AS4, NAXD, NAXD-AS1, NBAS, NBEA, NBEAL1, NBEAL2, NBEAP2, NBN, NBPF1, NBPF11, NBPF12, NBPF19, NBPF25P, NBPF3, NBR1,
NBR2, NCALD, NCAM1, NCAM1-AS2, NCAM2, NCAPD2, NCAPD2P1, NCAPD3, NCAPG, NCAPG2, NCAPH, NCBP1, NCBP2, NCBP2AS2, NCBP3, NCDN, NCEH1, NCK1, NCK1-DT, NCK2, NCKAP1, NCKAP1L, NCKAP5, NCKAP5-AS1, NCKAP5-AS2,
NCKAP5L, NCKIPSD, NCLN, NCOA1, NCOA2, NCOA3, NCOA4, NCOA5, NCOA5LP, NCOA6, NCOA7, NCOA7-AS1, NCOR1, NCOR2, NCR3, NCR3LG1, NCSTN, NDC1, NDC80, NDE1, NDEL1, NDFIP1, NDFIP2, NDFIP2-AS1, NDNF,
NDOR1, NDP, NDRG1, NDRG2, NDRG3, NDRG4, NDST1, NDST2, NDUFA10, NDUFA11, NDUFA12, NDUFA13, NDUFA2, NDUFA3, NDUFA5, NDUFA6, NDUFA6-DT, NDUFA7, NDUFA8P1, NDUFA9, NDUFAB1, NDUFAF1, NDUFAF2, NDUFAF3, NDUFAF4,
NDUFAF5, NDUFAF6, NDUFAF7, NDUFB10, NDUFB11, NDUFB1P2, NDUFB2, NDUFB2-AS1, NDUFB3, NDUFB4, NDUFB4P2, NDUFB5, NDUFB5P1, NDUFB6, NDUFB7, NDUFB8, NDUFB9, NDUFC1, NDUFC2, NDUFC2-KCTD14, NDUFS1, NDUFS2, NDUFS3, NDUFS4, NDUFS5,
NDUFS6, NDUFS7, NDUFV1, NDUFV1-DT, NDUFV2, NDUFV3, NEAT1, NEB, NEBL, NECAB1, NECAB3, NECAP1, NECAP2, NECTIN1, NECTIN2, NECTIN3, NEDD1, NEDD4, NEDD4L, NEDD9, NEFM, NEIL1, NEIL3, NEK1, NEK10,
NEK11, NEK2, NEK2-DT, NEK3, NEK4, NEK5, NEK6, NEK7, NEK8, NEK9, NELFA, NELFB, NELFCD, NELFE, NEMF, NEMP1, NEMP2, NEMP2-DT, NENF, NEO1, NEPRO-AS1, NES, NET1, NETO2, NEURL2,
NEURL3, NEURL4, NEUROD6, NEUROG1, NEUROG2, NEUROG3, NEXN, NF1, NF2, NFASC, NFAT5, NFATC1, NFATC2IP, NFATC3, NFATC4, NFE2, NFE2L2, NFE2L3, NFIA, NFIB, NFIB-AS1, NFIL3, NFIX, NFKB1, NFKB2,
NFKBIA, NFKBIB, NFKBID, NFKBIE, NFKBIL1, NFKBIZ, NFS1, NFU1, NFX1, NFXL1, NFYB, NFYC, NGDN, NGEF, NGLY1, NGRN, NHEJ1, NHERF1, NHERF4, NHLH2, NHLRC1, NHLRC2, NHLRC3, NHLRC4, NHP2,
NHS, NHSL1, NIBAN1, NIBAN2, NICN1, NID2, NIF3L1, NIFK-AS1, NIN, NINJ1, NINJ2-AS1, NIP7, NIPA1, NIPA2, NIPAL1, NIPAL2, NIPAL3, NIPBL, NIPSNAP1, NIPSNAP2, NIPSNAP3A, NIPSNAP3B, NISCH, NIT1, NIT2,
NKAIN1, NKAIN2, NKAP, NKAPD1, NKD1, NKG7, NKILA, NKIRAS1, NKIRAS2, NKPD1, NKRF, NKTR, NKX2-1, NLE1, NLGN1, NLGN2, NLK, NLRC5, NLRP14, NLRP2, NLRX1, NMB, NMBR, NMD3, NME1,
NME1-NME2, NME2, NME5, NME6, NME7, NME9, NMNAT1, NMNAT3, NMRAL1, NMRAL2P, NMRK1, NMRK2, NMT1, NMT2, NMU, NMUR1, NNMT, NOA1, NOB1, NOC3L, NOC4L, NOCT, NOD1, NODAL, NOG,
NOL10, NOL11, NOL12, NOL4, NOL4L, NOL6, NOL7, NOL8, NOL9, NOLC1, NOM1, NONO, NOP10, NOP14, NOP16, NOP2, NOP35P1, NOP53, NOP56, NOP58, NOP9, NORAD, NOS2P4, NOS3, NOSIP,
NOSTRIN, NOTCH1, NOTO, NOVA1, NOX1, NOX5, NOXA1, NPAS1, NPAS2, NPAS3, NPAT, NPC1, NPC1L1, NPC2, NPDC1, NPEPPS, NPEPPSP1, NPFFR2, NPHP1, NPHP3, NPHP3-ACAD11, NPHP3-AS1, NPHP4, NPHS1, NPIPB2,
NPIPB8, NPL, NPLOC4, NPM1, NPM2, NPM3, NPNT, NPPA, NPPB, NPR3, NPRL2, NPRL3, NPTN, NPTXR, NPW, NPY, NPY2R, NQO1, NQO1-DT, NQO2, NQO2-AS1, NR0B2, NR1D1, NR1D2, NR1H2,
NR1H3, NR2C1, NR2C2, NR2E1, NR2E3, NR2F1, NR2F1-AS1, NR2F2, NR2F2-AS1, NR2F6, NR3C1, NR3C2, NR4A1, NR4A2, NR5A2, NR6A1, NRAL, NRAS, NRAV, NRBF2, NRBP1, NRCAM, NRDC, NRDE2, NREP,
NRF1, NRG1, NRG2, NRG3, NRG4, NRGN, NRIP1, NRL, NRM, NRN1, NRP1, NRP2, NRSN2, NRSN2-AS1, NRXN1, NRXN1-DT, NRXN2, NRXN3, NSA2, NSD1, NSD2, NSD3, NSFL1C, NSG1, NSG2,
NSL1, NSMAF, NSMCE1, NSMCE2, NSMCE3, NSMCE4A, NSMF, NSRP1, NSUN2, NSUN3, NSUN4, NSUN5, NSUN6, NSUN7, NT5C, NT5C2, NT5C3A, NT5DC1, NT5DC2, NT5DC3, NTAN1, NTF4, NTMT1, NTMT2, NTN1,
NTN4, NTNG1, NTNG2, NTPCR, NTRK1, NTRK2, NTS, NUAK1, NUAK2, NUB1, NUBP1, NUBPL, NUCB1, NUCB2, NUCKS1, NUCLEOLIN, NUDC, NUDCD1, NUDCD2, NUDCD3, NUDT1, NUDT12, NUDT15, NUDT16, NUDT16-DT,
NUDT16L2P, NUDT17, NUDT18, NUDT19, NUDT2, NUDT21, NUDT3, NUDT4, NUDT5, NUDT6, NUDT8, NUDT9, NUF2, NUFIP1, NUFIP2, NUMA1, NUP107, NUP133, NUP153, NUP155, NUP160, NUP188, NUP205, NUP214, NUP35,
NUP37, NUP42, NUP43, NUP50, NUP50-DT, NUP54, NUP58, NUP62, NUP85, NUP88, NUP93, NUP93-DT, NUP98, NUS1, NUSAP1, NUTF2, NUTM1, NUTM2A-AS1, NUTM2B-AS1, NVL, NWD1, NXF1, NXN, NXPE1, NXPH3,
NXPH4, NXT1, NXT2, NYAP1, OAF, OARD1, OAS1, OAS3, OASL, OAT, OAZ1, OAZ2, OAZ3, OBI1, OBSL1, OCEL1, OCIAD2, OCLN, OCRL, ODAD1, ODAD2, ODAD3, ODAD4, ODAM, ODC1,
ODF2, ODF2L, ODR4, OFD1, OGA, OGDH, OGFOD1, OGFOD2, OGFOD3, OGFRL1, OGG1, OGT, OIP5, OIP5-AS1, OIT3, OLA1, OLFM1, OLFM3, OLFML1, OLFML2B, OLFML3, OLIG1, OLMALINC, OLR1, OMA1,
OOSP2, OOSP4B, OPA1, OPA3, OPALIN, OPHN1, OPLAH, OPN3, OPN5, OPRK1, OPRL1, OPTN, OR10C1, OR10J2P, OR10J9P, OR10P1, OR10S1, OR10V1, OR11A1, OR1E2, OR1L1, OR1L3, OR2Q1P, OR4D11, OR51M1,
OR52E7P, OR52L2P, OR52N1, OR5AL2P, OR5AW1P, OR5H5P, OR5M1, OR5M5P, OR5P1P, OR5P3, OR6C69P, OR6M1, OR6X1, OR7A19P, OR7E14P, OR7E29P, OR8D4, OR8G3, OR8I2, OR8L1P, OR9A1P, OR9Q2, ORAI3, ORC1, ORC2,
ORC3, ORC4, ORC5, ORC6, ORMDL1, ORMDL2, ORMDL3, OS9, OSBP2, OSBPL10, OSBPL10-AS1, OSBPL11, OSBPL1A, OSBPL3, OSBPL5, OSBPL7, OSBPL8, OSBPL9, OSCAR, OSER1, OSER1-DT, OSGEP, OSGEPL1, OSGEPL1-AS1, OSGIN2,
OSR1, OSR2, OST4, OSTC, OSTF1, OTC, OTUB1, OTUB2, OTUD1, OTUD3, OTUD4, OTUD6B, OTUD6B-AS1, OTUD7B, OTULIN, OTULIN-DT, OTULINL, OTX1, OTX2, OVCA2, OVGP1, OVOL2, OVOS2P, OXA1L, OXA1L-DT,
OXCT1, OXNAD1, OXR1, OXSM, OXSR1, OXTR, P2RX1, P2RX5, P2RX6, P2RY10, P2RY14, P2RY2, P2RY6, P3H1, P3H2, P3H2-AS1, P3H4, P4HA1, P4HA3, P4HA3-AS1, P4HB, P4HTM, PA2G4, PAAF1, PABIR1,
PABIR2, PABIR3, PABPC1, PABPC1L, PABPC4, PABPC5-AS1, PABPN1, PACC1, PACRG, PACRG-AS1, PACRGL, PACS1, PACS2, PACSIN1, PACSIN2, PACSIN3, PADI1, PADI4, PAF1, PAFAH1B1, PAFAH1B2P2, PAFAH1B3, PAFAH2, PAG1, PAH,
PAICS, PAIP1, PAIP2, PAIP2B, PAK1, PAK1IP1, PAK4, PALB2, PALD1, PALLD, PALM, PALMD, PALS1, PAM, PAM16, PAMR1, PAN2, PAN3, PANK1, PANK1-AS1, PANK2, PANK3, PANO1, PANX1, PAPOLA,
PAPOLG, PAPPA, PAPPA2, PAPSS1, PAQR4, PAQR5, PAQR7, PARAIL, PARD3, PARD3B, PARD6A, PARD6B, PARK7, PARL, PARLP1, PARM1-AS1, PARN, PARP1, PARP10, PARP11, PARP12, PARP14, PARP15, PARP16, PARP1P1,
PARP2, PARP3, PARP4, PARP6, PARP8, PARP9, PARPBP, PART1, PARVB, PARVG, PASK, PATJ, PATL1, PATL1-DT, PATL2, PATZ1, PAWR, PAWRP1, PAX2, PAX5, PAX6, PAX8, PAX8-AS1, PAXBP1, PAXBP1-AS1,
PAXIP1, PAXIP1-DT, PBDC1, PBK, PBLD, PBRM1, PBX1, PBX1-AS1, PBX2, PBX3, PBX4, PC, PCAT18, PCAT4, PCAT5, PCAT7, PCBD2, PCBP1-AS1, PCBP2, PCBP4, PCCA, PCCB, PCDH1, PCDH10, PCDH10-DT,
PCDH12, PCDH15, PCDH17, PCDH18, PCDH19, PCDH7, PCDH8, PCDH9, PCDHAC1, PCDHAC2, PCDHB13, PCDHB2, PCDHB4, PCDHGA3, PCDHGB7, PCDHGC3, PCDHGC4, PCED1A, PCED1B, PCED1B-AS1, PCF11, PCGF1, PCGF2, PCGF3, PCGF3-AS1,
PCGF3-AS2, PCGF5, PCID2, PCIF1, PCK1, PCLAF, PCM1, PCMT1, PCMTD1, PCMTD2, PCNA, PCNP, PCNX1, PCNX2, PCNX3, PCNX4, PCNX4-DT, PCOLCE, PCOLCE-AS1, PCOLCE2, PCSK1, PCSK2, PCSK4, PCSK5, PCSK7,
PCSK9, PCTP, PCYOX1, PCYOX1L, PCYT1A, PCYT1B, PDAP1, PDC, PDCD10, PDCD11, PDCD1LG2, PDCD2, PDCD2L, PDCD4, PDCD5, PDCD6, PDCD6IP, PDCD7, PDCL, PDCL2P2, PDCL3, PDE11A, PDE1A, PDE1C, PDE2A,
PDE2A-AS1, PDE3A, PDE3B, PDE4A, PDE4B, PDE4C, PDE4D, PDE4D-AS1, PDE4DIPP6, PDE5A, PDE6B, PDE6D, PDE6G, PDE6H, PDE7A, PDE7B-AS1, PDE8A, PDE9A, PDF, PDGFA, PDGFC, PDGFD, PDGFRA, PDGFRB, PDGFRL,
PDHA1, PDHB, PDHX, PDIA3, PDIA4, PDIA5, PDIA6, PDIK1L, PDK1, PDK2, PDK4, PDLIM1, PDLIM1P4, PDLIM2, PDLIM5, PDLIM7, PDP1, PDP2, PDPN, PDPR, PDRG1, PDS5A, PDS5B, PDSS1, PDSS2,
PDXDC1, PDXDC2P, PDXDC2P-NPIPB14P, PDXK, PDZD11, PDZD2, PDZD8, PDZD9, PDZK1, PDZPH1P, PDZRN3, PEA15-AS1, PEAK1, PEBP4, PECR, PEDS1, PEDS1-UBE2V1, PEG10, PELI1, PELI2, PELI3, PELO, PELO-AS1, PEMT, PENK,
PEPD, PER1, PER2, PERP, PES1, PET100, PET117, PEX1, PEX10, PEX11A, PEX11B, PEX11G, PEX12, PEX13, PEX14, PEX16, PEX19, PEX2, PEX26, PEX3, PEX39, PEX5, PEX5L, PEX5L-AS2, PEX6,
PEX7, PFAS, PFDN1, PFDN1P2, PFDN2, PFDN4, PFDN5, PFDN6, PFKFB2, PFKFB3, PFKFB3-AS1, PFKFB4, PFKM, PFN1, PFN2, PGA3, PGAM1, PGAM1P5, PGAM5, PGAP1, PGAP2, PGAP3, PGAP4, PGAP6, PGBD1,
PGBD2, PGBD4, PGBD5, PGC, PGCKA1, PGD, PGF, PGGT1B, PGK1, PGLS-DT, PGM1, PGM2, PGM2L1, PGM3, PGPEP1, PGR, PGRMC2, PGS1, PHACTR2, PHACTR4, PHAX, PHB1, PHB2, PHC1, PHC2,
PHC3, PHETA1, PHETA2, PHF10, PHF12, PHF13, PHF14, PHF19, PHF2, PHF20, PHF20L1, PHF21A, PHF21B, PHF23, PHF3, PHF5A, PHF5AP4, PHF6, PHF7, PHF8, PHGR1, PHIP, PHLDA1, PHLDA1-AS1, PHLDA2,
PHLDB1, PHLDB2, PHLPP1, PHLPP2, PHOSPHO1, PHOSPHO2, PHOX2A, PHOX2B, PHOX2B-AS1, PHPT1, PHRF1, PHTF1, PHTF2, PHYH, PHYHD1, PHYHIP, PHYKPL, PI4K2B, PI4KA, PI4KB, PIANP, PIAS1, PIAS2, PIAS3, PIBF1,
PICALM, PICART1, PICK1, PIERCE1, PIERCE2, PIEZO2, PIF1, PIGB, PIGBOS1, PIGC, PIGG, PIGH, PIGK, PIGL, PIGM, PIGN, PIGO, PIGO-AS1, PIGP, PIGPP4, PIGQ, PIGS, PIGT, PIGU, PIGV,
PIGX, PIGZ, PIH1D1, PIH1D2, PIK3AP1, PIK3C2A, PIK3C2B, PIK3C3, PIK3CA, PIK3CB, PIK3IP1, PIK3R1, PIK3R2, PIK3R3, PIKFYVE, PIM1, PIM2, PIN4, PINX1, PIP4K2B, PIP4K2C, PIP4P1, PIP4P2, PIP5K1A, PIP5K1B,
PIP5KL1, PIPOX, PIR, PIRAT1, PISD, PITHD1, PITPNA-AS1, PITPNC1, PITPNM1, PITPNM3, PITX1, PITX1-AS1, PITX2, PITX3, PIWIL1, PIWIL2, PIWIL4, PJA2, PKD1, PKD1-AS1, PKD1L1, PKD1L2, PKD2, PKDCC, PKHD1L1,
PKIA, PKIA-AS1, PKIB, PKIG, PKM, PKN2, PKN3, PKNOX1, PKNOX2, PKP2, PKP3, PKP4, PKP4-AS1, PLA2G12A, PLA2G15, PLA2G4B, PLA2G4D, PLA2G6, PLA2R1, PLAAT1, PLAAT3, PLAAT5, PLAC8, PLAC9, PLAG1,
PLAGL1, PLAGL2, PLAT, PLAU, PLAUR, PLBD1, PLBD1-AS1, PLBD1-AS2, PLBD2, PLCB2, PLCB4, PLCD1, PLCE1-AS2, PLCG1, PLCL1, PLCL2, PLCXD1, PLCXD2, PLCXD3, PLCZ1, PLD1, PLD5, PLEC, PLEK2, PLEKHA2,
PLEKHA3, PLEKHA5, PLEKHA6, PLEKHA7, PLEKHA8, PLEKHA8P1, PLEKHB1, PLEKHB2, PLEKHF2, PLEKHG1, PLEKHG2, PLEKHG3, PLEKHG5, PLEKHG6, PLEKHH1, PLEKHJ1, PLEKHM1P1, PLEKHM3, PLEKHN1, PLEKHO2, PLEKHS1, PLGRKT, PLK1, PLK2, PLK3,
PLK4, PLLP, PLOD1, PLOD2, PLOD3, PLP2, PLPBP, PLPP3, PLPP4, PLPP6, PLPPR1, PLRG1, PLS1, PLS3, PLSCR1, PLSCR2, PLSCR3, PLSCR4, PLSCR4P1, PLTP, PLXDC1, PLXDC2, PLXNA2, PLXNB2, PLXNC1,
PM20D1, PMAIP1, PMCH, PMEL, PMEPA1, PMM1, PMP22, PMPCB, PMS1, PMS2, PMS2CL, PMS2P3, PMS2P4, PMVK, PNKD, PNLIPRP1, PNLIPRP2, PNMA2, PNMA8A, PNMT, PNN, PNOC, PNP, PNPLA3, PNPLA4,
PNPLA6, PNPLA7, PNPLA8, PNPT1, PNRC1, PNRC1-DT, PNRC2, POC1A, POC1B-GALNT4, POC5, PODNL1, PODXL, POF1B, POFUT1, POFUT3, POFUT4, POGK, POGLUT1, POGLUT2, POGLUT3, POGZ, POLA1, POLA2, POLB, POLD1,
POLD2, POLD3, POLD4, POLDIP2, POLDIP3, POLE, POLE2, POLE3, POLE4, POLG, POLG-DT, POLG2, POLH, POLK, POLL, POLM, POLN, POLQ, POLR1A, POLR1B, POLR1C, POLR1E, POLR1F, POLR1G, POLR1H,
POLR1HASP, POLR2B, POLR2C, POLR2D, POLR2E, POLR2F, POLR2G, POLR2H, POLR2I, POLR2J3-UPK3BL2, POLR2J4, POLR2K, POLR2M, POLR3A, POLR3B, POLR3C, POLR3D, POLR3E, POLR3F, POLR3G, POLR3GL, POLR3H, POLR3K, POM121, POM121C,
POM121L2, POMGNT1, POMGNT2, POMK, POMP, POMT1, POMT2, POMZP3, PON2, PON3, POP1, POP4, POP5, POP7, POPDC2, POR, POT1, POU2AF1, POU2AF3, POU2F1, POU2F3, POU3F2, POU6F1, POU6F2, PPA1,
PPA2, PPAN, PPAN-P2RY11, PPARD, PPARG, PPARGC1A, PPAT, PPCDC, PPDPF, PPDPFL, PPEF1, PPEF1-AS1, PPFIA1, PPFIA3, PPFIA4, PPFIBP1, PPFIBP2, PPHLN1, PPIA, PPIAP46, PPIC, PPID, PPIE, PPIF, PPIG,
PPIH, PPIL1, PPIL3, PPIL4, PPIL6, PPIP5K2, PPM1A, PPM1B, PPM1D, PPM1E, PPM1G, PPM1H, PPM1J, PPM1L, PPME1, PPOX, PPP1CB, PPP1CC, PPP1R10, PPP1R11, PPP1R12A, PPP1R12A-AS1, PPP1R12B, PPP1R12C, PPP1R13B,
PPP1R13B-DT, PPP1R13L, PPP1R14B, PPP1R14B-AS1, PPP1R15A, PPP1R15B, PPP1R16A, PPP1R16B, PPP1R17, PPP1R18, PPP1R1B, PPP1R2, PPP1R26, PPP1R35, PPP1R35-AS1, PPP1R36, PPP1R37, PPP1R3B, PPP1R3C, PPP1R3E, PPP1R7, PPP1R8, PPP1R9A, PPP1R9B, PPP2CA,
PPP2CB, PPP2R1A, PPP2R1B, PPP2R2A, PPP2R3A, PPP2R3B, PPP2R3C, PPP2R5A, PPP2R5B, PPP2R5C, PPP2R5D, PPP2R5E, PPP3CA, PPP3CA-DT, PPP3CB, PPP3CB-AS1, PPP3R1, PPP4C, PPP4R1, PPP4R2, PPP4R3A, PPP4R3B, PPP4R3B-DT, PPP5C, PPP5D1P,
PPP6C, PPP6R1, PPP6R2, PPP6R3, PPRC1, PPT1, PPT2, PPT2-EGFL8, PPTC7, PPWD1, PQBP1, PRAC2, PRADC1, PRAG1, PRANCR, PRC1, PRCC, PRCP, PRDM1, PRDM10, PRDM10-DT, PRDM11, PRDM16, PRDM16-DT, PRDM2,
PRDM4, PRDM5, PRDM6, PRDM8, PRDM9, PRDX1, PRDX2, PRDX3, PRDX4, PRDX5, PRDX6, PREB, PRECSIT, PRELID1, PRELID1P7, PRELID2, PRELID3A, PRELID3BP5, PRELP, PREPL, PREX1, PREX2, PRG2, PRH1, PRH1-PRR4,
PRICKLE1, PRICKLE4, PRIM2, PRIMPOL, PRKAA1, PRKAB1, PRKAB1-AS1, PRKAB2, PRKACA, PRKAG1, PRKAG2-AS2, PRKAR1A, PRKCA, PRKCB, PRKCD, PRKCE, PRKCH, PRKCI, PRKCQ, PRKCQ-AS1, PRKCSH, PRKD2, PRKD3, PRKG1, PRKG1-AS1,
PRKG2, PRKG2-AS1, PRKN, PRKRIP1, PRLHR, PRMT1, PRMT2IP, PRMT3, PRMT5, PRMT5-DT, PRMT7, PRMT9, PRNCR1, PRNP, PROC, PROCA1, PROKR2, PROM1, PRORP, PRORSD1P, PROS1, PROSER1, PROSER2, PROSER2-AS1, PROSER3,
PROX1, PROX1-AS1, PROZ, PRP4K, PRPF18, PRPF19, PRPF31, PRPF38A, PRPF38B, PRPF39-DT, PRPF4, PRPF40A, PRPF40B, PRPF6, PRPF8, PRPH, PRPSAP1, PRPSAP2, PRR11, PRR12, PRR14, PRR14L, PRR15, PRR15L, PRR19,
PRR3, PRR4, PRR5, PRR5L, PRR9, PRRC2B, PRRC2C, PRRG2, PRRG4, PRRT1, PRRT1B, PRRT3, PRRT3-AS1, PRRT4, PRRX1, PRRX2-AS1, PRSS1, PRSS12, PRSS16, PRSS2, PRSS22, PRSS23, PRSS27, PRSS3, PRSS30P,
PRSS35, PRSS3P1, PRSS48, PRSS56, PRSS8, PRTFDC1, PRTG, PRUNE1, PRUNE2, PRXL2A, PRXL2B, PRXL2C, PSAP, PSAPL1, PSAT1, PSCA, PSD, PSD3, PSD4, PSEN1, PSEN2, PSKH1, PSKH2, PSMA1, PSMA2,
PSMA3, PSMA3-AS1, PSMA4, PSMA5, PSMA6, PSMB1, PSMB10, PSMB3, PSMB4, PSMB5, PSMB6, PSMB7, PSMB8, PSMB8-AS1, PSMB9, PSMC1, PSMC1P10, PSMC2, PSMC3, PSMC4, PSMC5, PSMC6, PSMD1, PSMD11, PSMD12,
PSMD13, PSMD14, PSMD14-DT, PSMD2, PSMD3, PSMD4, PSMD5, PSMD6, PSMD7, PSMD7-DT, PSMD8, PSMD9, PSME1, PSME2, PSME3, PSME3IP1, PSME4, PSMF1, PSMG2, PSMG3, PSMG3-AS1, PSMG4, PSORS1C1, PSPC1, PSPH,
PSRC1, PSTK, PSTPIP2, PTAR1, PTBP1, PTBP3, PTCD1, PTCD2, PTCD3, PTCH1, PTCH2, PTCHD1, PTCRA, PTDSS1, PTDSS2, PTEN, PTGDR, PTGDS, PTGER2, PTGER4, PTGES, PTGES2, PTGES2-DT, PTGES3L, PTGES3L-AARSD1,
PTGES3P5, PTGFRN, PTGR1, PTGR2, PTGR3, PTGS1, PTGS2, PTH2R, PTK2, PTK2B, PTK6, PTK7, PTMA, PTMS, PTOV1, PTP4A1, PTP4A2, PTPA, PTPDC1, PTPMT1, PTPN1, PTPN11, PTPN12, PTPN14, PTPN18,
PTPN21, PTPN23, PTPN23-DT, PTPN4, PTPN6, PTPN9, PTPRA, PTPRB, PTPRD, PTPRE, PTPRF, PTPRG, PTPRG-AS1, PTPRH, PTPRJ, PTPRK, PTPRM, PTPRO, PTPRR, PTPRT, PTPRZ1, PTRH1, PTRH2, PTRHD1, PTS,
PTTG1, PTTG1IP, PTTG1P2, PUDP, PUF60, PUM1, PUM2, PUM3, PURA, PURB, PURG, PUS1, PUS10, PUS7L, PUSL1, PVT1, PXK, PXMP2, PXMP4, PXN, PXN-AS1, PXT1, PXYLP1, PYCR2, PYCR3,
PYGB, PYGO2, PYM1, PYROXD1, PYROXD2, PYURF, PZP, QARS1, QDPR, QKI, QNG1, QPCTL, QRFP, QRICH1, QRSL1, QSER1, QTMAN, QTRT1, QTRT2, R3HCC1, R3HCC1L, R3HDM1, R3HDM2, R3HDM2-DT, R3HDML-AS1,
RAB10, RAB11A, RAB11B, RAB11B-AS1, RAB11FIP1, RAB11FIP2, RAB11FIP3, RAB11FIP4, RAB11FIP5, RAB12, RAB14, RAB17, RAB17-DT, RAB18, RAB19, RAB1A, RAB20, RAB21, RAB22A, RAB24, RAB25, RAB26, RAB27A, RAB27B, RAB29,
RAB2A, RAB2B, RAB30, RAB30-DT, RAB31, RAB32, RAB33A, RAB33B, RAB33B-AS1, RAB37, RAB38, RAB39A, RAB3A, RAB3C, RAB3D, RAB3GAP1, RAB3GAP2, RAB3IL1, RAB3IP, RAB3IP-DT, RAB4A, RAB4A-AS1, RAB4B, RAB5A, RAB5B,
RAB5C, RAB5IF, RAB6A, RAB6B, RAB8A, RAB8B, RABAC1, RABEP1, RABEP2, RABEPK, RABGAP1, RABGAP1L, RABGAP1L-AS1, RABGAP1L-DT, RABGEF1, RABGEF1P1, RABGGTA, RABGGTB, RABL3, RAC1, RACK1, RAD1, RAD17, RAD18, RAD21,
RAD21-AS1, RAD23A, RAD23B, RAD50, RAD51, RAD51-AS1, RAD51AP1, RAD51AP2, RAD51B, RAD51C, RAD51D, RAD52, RAD54B, RAD54L, RAD9B, RADIL, RADX, RAE1, RAET1G, RAET1K, RAF1, RAG1, RAI1, RAI14, RALB,
RALBP1, RALGAPA1, RALGAPA2, RALGAPB, RALGDS, RALGPS1, RALY, RAMAC, RAMP1, RAN, RANBP1, RANBP2, RANBP9, RANGAP1, RANGRF, RAP1GAP, RAP1GAP2, RAP1GDS1, RAP2A, RAP2B, RAP2C, RAP2C-AS1, RAPGEF1, RAPGEF2, RAPGEF3,
RAPGEF4, RAPGEF5, RAPGEF6, RAPGEFL1, RAPH1, RARA, RARG, RARRES1, RARS1, RARS2, RASA1, RASA2, RASAL1, RASAL2, RASAL2-AS1, RASEF, RASGEF1B, RASGRF1, RASGRF2, RASGRP1, RASGRP3, RASGRP4, RASIP1, RASL11A, RASL11B,
RASSF1, RASSF10, RASSF3, RASSF3-AS1, RASSF4, RASSF6, RASSF7, RASSF8, RASSF8-AS1, RAVER2, RAX, RB1, RB1-DT, RB1CC1, RBBP4, RBBP5, RBBP6, RBBP8, RBBP8NL, RBBP9, RBFOX2, RBFOX3, RBIS, RBKS, RBL1,
RBL2, RBM10, RBM12, RBM12B, RBM12B-DT, RBM15, RBM15-AS1, RBM15B, RBM17, RBM18, RBM19, RBM22, RBM23, RBM25, RBM26, RBM26-AS1, RBM27, RBM27-POU4F3, RBM28, RBM3, RBM33, RBM33-DT, RBM34, RBM38, RBM39,
RBM4, RBM42, RBM43, RBM45, RBM47, RBM47-AS1, RBM48, RBM4B, RBM5, RBM5-AS1, RBM6, RBM7, RBM8A, RBMS1, RBMS2, RBMS3, RBMS3-AS2, RBMX, RBMY2JP, RBPJ, RBPMS, RBPMS-AS1, RBPMS2, RBSN, RBX1,
RC3H1, RC3H1-DT, RC3H2, RCAN1, RCAN2, RCAN3, RCBTB1, RCBTB2, RCC1, RCC2, RCCD1, RCHY1, RCL1, RCN1, RCN2, RCOR1, RCOR3, RD3, RDH10, RDH10-AS1, RDH13, RDH14, RDH5, RDM1P5, RDUR,
RDX, RECQL, RECQL4, RECQL5, REELD1, REEP2, REEP3, REEP4, REEP6, REG1B, REG4, REL, REL-DT, RELA, RELCH, RELL1, RELL2, RELT, REP15, REPIN1, REPS1, RER1, RERE, RERG, RERGL,
RESF1, REST, RETNLB, RETREG2, RETREG3, RETSAT, REV3L, REXO1, REXO2, REXO4, REXO5, RF02164, RFC1, RFC3, RFC4, RFESD, RFFL, RFK, RFPL2, RFT1, RFTN1, RFWD3, RFX1, RFX2-AS1, RFX5,
RFX5-AS1, RFX6, RFX7, RFXANK, RFXAP, RGCC, RGL1, RGL2, RGL3, RGMA, RGMB, RGMB-AS1, RGN, RGP1, RGPD8, RGS1, RGS10, RGS13, RGS14, RGS17, RGS19, RGS2, RGS20, RGS22, RGS3,
RGS5, RGS6, RGS7, RGS8, RGS9, RGS9BP, RGSL1, RHBDD1, RHBDD2, RHBDF1, RHBDL2, RHCE, RHEB, RHEBL1, RHEX, RHNO1, RHOB, RHOBTB2, RHOBTB3, RHOC, RHOD, RHOF, RHOG, RHOH, RHOQ,
RHOT1, RHOT2, RHPN2, RIBC1, RIBC2, RIC1, RIC3, RIC3-DT, RIC8A, RIC8B, RICTOR, RIDA, RIF1, RIGI, RIIAD1, RILP, RILPL2, RIMKLB, RIMOC1, RIMS1, RIMS2, RIN1, RIN2, RIN3, RING1,
RINT1, RIOK1, RIOK2, RIOK3, RIOX1, RIOX2, RIPK1, RIPK2, RIPK4, RIPOR1, RIPOR3, RIPPLY1, RIT1, RITA1, RLF, RLIG1, RLIM, RLIMP1, RMC1, RMDN1, RMDN2, RMDN3, RMI1, RMI2, RMND1,
RMND5B, RMP24, RMP24P1, RMP64, RMRP, RMST, RN7SK, RN7SKP114, RN7SKP119, RN7SKP125, RN7SKP134, RN7SKP144, RN7SKP151, RN7SKP152, RN7SKP168, RN7SKP175, RN7SKP188, RN7SKP190, RN7SKP192, RN7SKP204, RN7SKP220, RN7SKP241, RN7SKP244, RN7SKP247, RN7SKP259,
RN7SKP276, RN7SKP293, RN7SKP30, RN7SKP76, RN7SKP81, RN7SKP9, RN7SKP92, RN7SL1, RN7SL104P, RN7SL160P, RN7SL176P, RN7SL2, RN7SL269P, RN7SL273P, RN7SL3, RN7SL30P, RN7SL333P, RN7SL336P, RN7SL346P, RN7SL35P, RN7SL398P, RN7SL413P, RN7SL443P, RN7SL446P, RN7SL45P,
RN7SL499P, RN7SL571P, RN7SL602P, RN7SL635P, RN7SL668P, RN7SL670P, RN7SL688P, RN7SL736P, RN7SL737P, RN7SL75P, RN7SL774P, RN7SL810P, RN7SL814P, RN7SL820P, RN7SL828P, RN7SL82P, RN7SL832P, RN7SL93P, RNA5SP101, RNA5SP111, RNA5SP122, RNA5SP144, RNA5SP146, RNA5SP147, RNA5SP170,
RNA5SP18, RNA5SP182, RNA5SP185, RNA5SP204, RNA5SP210, RNA5SP217, RNA5SP22, RNA5SP249, RNA5SP257, RNA5SP31, RNA5SP324, RNA5SP344, RNA5SP349, RNA5SP353, RNA5SP360, RNA5SP363, RNA5SP364, RNA5SP373, RNA5SP424, RNA5SP429, RNA5SP458, RNA5SP477, RNA5SP486, RNA5SP490, RNA5SP493,
RNA5SP499, RNA5SP50, RNA5SP527, RNA5SP61, RNA5SP74, RNASE11, RNASE4, RNASE7, RNASEH1, RNASEH1-DT, RNASEH2B, RNASEK, RNASEK-C17orf49, RNASET2, RND1, RND2, RND3, RNF10, RNF103, RNF103-CHMP3, RNF11, RNF111, RNF112, RNF113A, RNF114,
RNF115, RNF121, RNF123, RNF125, RNF128, RNF13, RNF130, RNF135, RNF138, RNF139, RNF139-DT, RNF14, RNF141, RNF144B, RNF145, RNF146, RNF149, RNF152, RNF157, RNF157-AS1, RNF166, RNF167, RNF169, RNF170, RNF180,
RNF181, RNF182, RNF185, RNF186, RNF186-AS1, RNF187, RNF19A, RNF19B, RNF2, RNF20, RNF207, RNF208, RNF212, RNF212B, RNF213, RNF213-AS1, RNF215, RNF216, RNF216P1, RNF217, RNF217-AS1, RNF220, RNF225, RNF227, RNF24,
RNF25, RNF26, RNF31, RNF32, RNF32-DT, RNF34, RNF38, RNF39, RNF4, RNF40, RNF41, RNF43, RNF44, RNF5, RNF6, RNF7, RNF8, RNFT2, RNGTT, RNLS, RNMT, RNPC3-DT, RNPEP, RNPEPL1, RNPS1,
RNU1-1, RNU1-132P, RNU1-133P, RNU1-134P, RNU1-140P, RNU1-2, RNU1-36P, RNU1-46P, RNU1-5P, RNU1-83P, RNU1-94P, RNU11, RNU11-2P, RNU12, RNU2-11P, RNU2-17P, RNU2-19P, RNU2-2, RNU2-20P, RNU2-24P, RNU2-28P, RNU2-29P, RNU2-41P, RNU2-46P, RNU2-52P,
RNU2-56P, RNU2-63P, RNU2-71P, RNU4-1, RNU4-2, RNU4-59P, RNU4-70P, RNU4-71P, RNU4-72P, RNU4-86P, RNU4-9P, RNU4ATAC, RNU5A-7P, RNU5B-1, RNU5E-4P, RNU5E-6P, RNU5F-2P, RNU5F-7P, RNU6-1, RNU6-1019P, RNU6-1026P, RNU6-1031P, RNU6-1040P, RNU6-1069P, RNU6-107P,
RNU6-1105P, RNU6-1109P, RNU6-1116P, RNU6-1122P, RNU6-112P, RNU6-1137P, RNU6-1160P, RNU6-1177P, RNU6-1197P, RNU6-11P, RNU6-1220P, RNU6-1242P, RNU6-1250P, RNU6-1276P, RNU6-1286P, RNU6-1289P, RNU6-1326P, RNU6-1327P, RNU6-169P, RNU6-171P, RNU6-175P, RNU6-178P, RNU6-194P, RNU6-2, RNU6-205P,
RNU6-230P, RNU6-24P, RNU6-258P, RNU6-281P, RNU6-304P, RNU6-316P, RNU6-317P, RNU6-347P, RNU6-374P, RNU6-384P, RNU6-397P, RNU6-400P, RNU6-410P, RNU6-411P, RNU6-431P, RNU6-437P, RNU6-440P, RNU6-441P, RNU6-450P, RNU6-466P, RNU6-493P, RNU6-503P, RNU6-53P, RNU6-563P, RNU6-570P,
RNU6-584P, RNU6-620P, RNU6-652P, RNU6-658P, RNU6-664P, RNU6-678P, RNU6-67P, RNU6-7, RNU6-702P, RNU6-724P, RNU6-727P, RNU6-728P, RNU6-740P, RNU6-74P, RNU6-757P, RNU6-762P, RNU6-784P, RNU6-8, RNU6-800P, RNU6-807P, RNU6-813P, RNU6-822P, RNU6-842P, RNU6-844P, RNU6-84P,
RNU6-869P, RNU6-880P, RNU6-883P, RNU6-892P, RNU6-92P, RNU6-952P, RNU6-954P, RNU6-960P, RNU6ATAC, RNU6ATAC33P, RNU7-1, RNU7-105P, RNU7-124P, RNU7-128P, RNU7-13P, RNU7-143P, RNU7-156P, RNU7-159P, RNU7-165P, RNU7-172P, RNU7-23P, RNU7-27P, RNU7-3P, RNU7-42P, RNU7-45P,
RNU7-47P, RNU7-4P, RNU7-55P, RNU7-60P, RNU7-79P, RNU7-88P, RNVU1-1, RNVU1-14, RNVU1-15, RNVU1-19, RNVU1-2, RNVU1-21, RNVU1-22, RNVU1-27, RNVU1-2A, RNVU1-3, RNVU1-31, RNVU1-4, RNVU1-6, RNY1, RNY3, RNY3P11, RNY3P9, RNY4, RNY4P18,
RNY4P9, RO60, ROBO1, ROBO3, ROBO4, ROCK1, ROCK2, ROGDI, ROM1, ROMO1, ROR1, ROR1-AS1, ROR2, RORA, RORA-AS1, ROSSALIND, RP2, RP9, RP9P, RPA2, RPA3, RPAIN, RPAP1, RPAP2, RPAP3,
RPE, RPF1, RPF2, RPGRIP1L, RPH3AL, RPIA, RPL10, RPL10A, RPL11, RPL11P2, RPL12, RPL12P3, RPL12P7, RPL13, RPL13A, RPL13AP17, RPL14, RPL15, RPL15P11, RPL17, RPL17-C18orf32, RPL17P3, RPL17P41, RPL17P46, RPL18,
RPL18AP12, RPL18AP14, RPL19, RPL19P11, RPL19P8, RPL21, RPL21P116, RPL21P119, RPL21P130, RPL21P2, RPL21P25, RPL21P37, RPL21P43, RPL21P6, RPL21P7, RPL22, RPL22L1, RPL23, RPL23A, RPL23AP11, RPL23AP18, RPL23AP21, RPL23AP65, RPL23AP76, RPL23AP94,
RPL23P8, RPL24, RPL24P3, RPL26, RPL26L1, RPL26L1-AS1, RPL26P26, RPL26P5, RPL27, RPL27A, RPL27P4, RPL28, RPL29, RPL3, RPL30, RPL31, RPL31P24, RPL31P38, RPL31P43, RPL31P7, RPL32, RPL32P20, RPL32P27, RPL32P3, RPL34P18,
RPL34P32, RPL35, RPL35A, RPL35AP, RPL36, RPL36A, RPL36A-HNRNPH2, RPL36AL, RPL36AP29, RPL36P1, RPL37, RPL37A, RPL37A-DT, RPL38, RPL39, RPL39L, RPL4, RPL5, RPL6, RPL6P25, RPL7, RPL7A, RPL7AP14, RPL7AP21, RPL7AP29,
RPL7AP48, RPL7AP60, RPL7AP64, RPL7AP67, RPL7AP78, RPL7AP83, RPL7AP9, RPL7L1, RPL7L1P12, RPL7P30, RPL7P35, RPL7P55, RPL7P60, RPL8, RPL9P11, RPL9P14, RPLP0, RPLP1, RPLP2P4, RPN1, RPN2, RPP14, RPP25L, RPP30, RPP38,
RPP38-DT, RPP40, RPPH1, RPRD1A, RPRD1B, RPRD2, RPRML, RPS10, RPS10-NUDT3, RPS11, RPS12, RPS12P25, RPS13, RPS14, RPS15, RPS15A, RPS15AP29, RPS15AP6, RPS16, RPS16P2, RPS16P6, RPS17, RPS17P6, RPS17P7, RPS18,
RPS19, RPS19BP1, RPS19P7, RPS2, RPS20, RPS20P28, RPS20P29, RPS21, RPS21-DT, RPS21P5, RPS23, RPS23P3, RPS24, RPS25, RPS26, RPS27, RPS27A, RPS27AP18, RPS27AP4, RPS27L, RPS28, RPS29, RPS29P20, RPS29P28, RPS2P31,
RPS2P36, RPS2P57, RPS3, RPS3A, RPS3AP7, RPS3AP8, RPS3P6, RPS4X, RPS4XP16, RPS6, RPS6KA1, RPS6KA2, RPS6KA3, RPS6KA4, RPS6KA5, RPS6KC1, RPS6P10, RPS7, RPS7P1, RPS7P8, RPS8, RPS9, RPSA, RPSAP11, RPSAP19,
RPSAP31, RPTOR, RPUSD1, RPUSD2, RPUSD3, RPUSD4, RRAGA, RRAGB, RRAGC, RRAGC-DT, RRAS, RRAS2, RRBP1, RREB1, RRH, RRM1, RRM2, RRM2B, RRN3, RRN3P1, RRP1, RRP12, RRP15, RRP7A, RRP8,
RRP9, RRS1, RRS1-DT, RSAD1, RSAD2, RSBN1, RSBN1L, RSF1, RSL24D1, RSPH1, RSPH1-DT, RSPH14, RSPH3, RSPO2, RSPO4, RSRC1, RSRC2, RSRP1, RSU1, RTCA, RTCB, RTEL1, RTEL1-TNFRSF6B, RTF2, RTKN,
RTL1, RTL10, RTL8C, RTL9, RTN1, RTN2, RTN3, RTN4, RTN4IP1, RTN4R, RTN4RL1, RTN4RL2, RTP4, RTRAF, RTTN, RUBCN, RUBCNL, RUFY1, RUFY3, RUFY4, RUNDC1, RUNX1T1, RUNX2, RUSC1, RUSC1-AS1,
RUSC2, RUSF1, RUSF1-DT, RUVBL1, RUVBL2, RWDD1, RWDD3, RWDD4, RXFP4, RXRA, RXRG, RXYLT1, RYK, RYR2, RYR3, S100A1, S100A10, S100A11, S100A12, S100A13, S100A14, S100A16, S100A2, S100A5, S100A6,
S100P, S100PBP, S100Z, S1PR5, SAAL1, SAC3D1, SACK1A, SACK1B, SACK1D, SACK1E, SACK1G, SACK1H, SACM1L, SAE1, SAFB, SAFB2, SALL2, SALL3, SALL4, SALL4P5, SAMD10, SAMD11, SAMD12, SAMD13, SAMD14,
SAMD3, SAMD4A, SAMD4B, SAMD8, SAMD9L, SAMHD1, SAMM50, SAMSN1-AS1, SAMTOR, SANBR, SAP130, SAP18, SAP30, SAP30-DT, SAP30BP, SAP30BP-AS1, SAPCD2, SAR1A, SAR1B, SARAF, SARM1, SARNP, SARS1, SARS2, SART1,
SART3, SASH1, SASS6, SAT1, SAT1-DT, SAT2, SATB1, SATB2, SATB2-AS1, SAV1, SAXO1, SAXO2, SAXO4, SAXO6, SAYSD1, SBDS, SBF1P1, SBF2-AS1, SBK1, SBNO1, SBNO1-AS1, SBNO2, SBSPON, SC5D, SCAANT1,
SCAF1, SCAF11, SCAF8, SCAI, SCAMP1, SCAMP1-AS1, SCAMP2, SCAMP3, SCAMP4, SCAMP5, SCAND1, SCAND3, SCAND3-AS1, SCAP, SCAPER, SCARB2, SCARNA1, SCARNA13, SCARNA16, SCARNA17, SCARNA2, SCAT2, SCAT8, SCD, SCDAL,
SCEL-AS1, SCFD1, SCFD2, SCFD2-AS1, SCG2, SCG3, SCG5, SCG5-AS1, SCGB1A1, SCGB3A2, SCIN, SCLT1, SCLY, SCMH1, SCML1, SCML4, SCN1A, SCN1B, SCN2A, SCN3B, SCN4B, SCN9A, SCNN1A, SCNN1D, SCNN1G,
SCO2, SCOC, SCP2, SCP2D1, SCPEP1, SCPPPQ1, SCRIB, SCRN1, SCRN2, SCRN3, SCTR, SCTR-AS1, SCUBE1, SCUBE1-AS1, SCUBE2, SCYL1, SCYL2, SCYL3, SDAD1, SDAD1P1, SDC2, SDC3, SDCBP, SDCBP2, SDCBP2-AS1,
SDCCAG8, SDE2, SDF2, SDF4, SDHA, SDHAF1, SDHAF3, SDHAF4, SDHAP2, SDHAP4, SDHC, SDHD, SDK1, SDK2, SDK2-AS1, SDR16C5, SDR42E1, SEC11A, SEC11C, SEC13, SEC14L1, SEC14L2, SEC14L5, SEC1P, SEC22A,
SEC22C, SEC23A, SEC23A-AS1, SEC23B, SEC23IP, SEC24B, SEC24C, SEC31A, SEC31B, SEC61A1, SEC61A2, SEC61B, SEC61G, SEC61G-DT, SEC62, SEC63, SEC63P1, SECISBP2, SECISBP2L, SECTM1, SEH1L, SEL1L, SEL1L2, SEL1L3, SELENBP1,
SELENOF, SELENOH, SELENOI, SELENOK, SELENOM, SELENOOLP, SELENOP, SELENOS, SELENOT, SELENOW, SELL, SEM1, SEMA3A, SEMA3B, SEMA3C, SEMA3E, SEMA3F, SEMA4A, SEMA4B, SEMA4G, SEMA5B, SEMA6A, SEMA6A-AS1, SEMA6B, SEMA6D,
SEMA7A, SEMG1, SENP1, SENP2, SENP6, SENP7, SENP8, SEPHS1, SEPHS1P6, SEPSECS, SEPTIN1, SEPTIN10, SEPTIN11, SEPTIN12, SEPTIN2, SEPTIN4, SEPTIN4-AS1, SEPTIN6, SEPTIN7P1, SEPTIN7P13, SEPTIN7P2, SEPTIN7P8, SEPTIN7P9, SEPTIN8, SEPTIN9

Factor: GATA6 (GATA binding protein 6)
